Akodon molinae: curated Gene Ontology annotations
Source: UniProt-GOA
Evidence codes: ISS sequence or structural similarity

mitochondrial inner membrane (cellular component, GO:0005743)
- MT-CYB (Cytochrome b): located in, ISS
